microRNA set: regulation of complement activation (GO:0030449)
Species: Mus musculus
Database: miEAA, GO Annotations indirect mature

microRNAs (7):
- mmu-miR-214-3p
- mmu-miR-3082-5p
- mmu-miR-375-3p
- mmu-miR-5101
- mmu-miR-5110
- mmu-miR-680
- mmu-miR-761
